Relations of Homo sapiens SHISA2 in curated interaction databases, through Pathway Commons

SHISA2 interacts with ATXN1L (IntAct/BioGRID) [PMID 32296183]; CEP170P1 (IntAct/BioGRID) [PMID 26186194, 28514442, 33961781]; CXADR (BioGRID) [PMID 34079125]; EPHX1 (BioGRID) [PMID 33961781]; GJA1 (BioGRID) [PMID 34079125]; HRAS (IntAct) [PMID 30194290]; KRAS (IntAct/BioGRID) [PMID 30194290, 34079125]; LAMP1 (BioGRID) [PMID 34079125]; LNX2 (BioGRID) [PMID 22889411]; LYN (BioGRID) [PMID 34079125]; MYADM (BioGRID) [PMID 33961781]; NRAS (IntAct/BioGRID) [PMID 30194290, 30639242]; PTGES2 (IntAct/BioGRID) [PMID 26186194, 28514442, 33961781]; RAB4A (BioGRID) [PMID 34079125]; RAB5C (BioGRID) [PMID 34079125]; RAP1B (BioGRID) [PMID 33961781]; RHOB (BioGRID) [PMID 34079125]; TGOLN2 (IntAct/BioGRID) [PMID 29568061]; TMEM17 (IntAct/BioGRID) [PMID 26638075].